PMC6834139 F2
Homo sapiens, Enrichr library PFOCR Pathways 2023

Study: PMC6834139
Set type: genes read from a pathway figure of a published paper
Resource: https://pfocr.wikipathways.org/

Genes (10):
- HGF (hepatocyte growth factor)
- IGF1 (insulin like growth factor 1)
- IK (IK cytokine)
- IL22 (interleukin 22)
- IL22B
- IL27 (interleukin 27)
- IL33 (interleukin 33)
- IRAK1 (interleukin 1 receptor associated kinase 1)
- MYD88 (MYD88 innate immune signal transduction adaptor)
- TGFB1 (transforming growth factor beta 1)
